# PMC5533325 F5

Organism: Homo sapiens
Source: Enrichr library PFOCR Pathways 2023
Set type: genes read from a pathway figure of a published paper
Resource: https://pfocr.wikipathways.org/

Genes (17):
CD14 CD40 CTSK FADD IFNE IRAK4 IRF3 LBP TAB2 TIRAP TLR2 TLR3 TLR4 TLR6 TLR9 TOLLIP TRAF6

Study: PMC5533325
